glycerol-3-phosphate dehydrogenase (quinone) activity
Gallus gallus, Gene Ontology annotations

Catalysis of the reaction: sn-glycerol 3-phosphate + a quinone = glycerone phosphate + a quinol.

Identifier: GO:0004368
Parent terms: is a oxidoreductase activity, acting on the CH-OH group of donors, quinone or similar compound as acceptor
Aspect: molecular function
Evidence codes: IBA biological aspect of ancestor; IEA electronic annotation

Genes annotated directly (1):
- GPD2 (glycerol-3-phosphate dehydrogenase 2): enables, IEA; IBA
